# Nateglinide

Organism: Homo sapiens
Source: Harmonizome dataset DrugBank Drug Targets
Set type: drug
Association: protein-drug associations by manual literature curation
Measurement: association by literature curation

Genes (13):
ORM1, UGT1A9, CYP3A7, SLC15A1, PPARG, SLC16A1, PTGS1, CYP3A5, ALB, ABCC4, SLC22A6, SLC15A2, ABCC8

Link: http://www.drugbank.ca/drugs/DB00731
